# epigenetic

Organism: Homo sapiens
Source: Harmonizome dataset Phosphosite Textmining Biological Term Annotations
Set type: biological term
Association: protein-biological term associations by occurrence of biological term in abstracts of publications describing phosphosite on protein
Measurement: association by text-mining

Genes (58):
- AKT1 (AKT serine/threonine kinase 1)
- BAZ1B (bromodomain adjacent to zinc finger domain 1B)
- CAMK2B (calcium/calmodulin dependent protein kinase II beta)
- CAMK2D (calcium/calmodulin dependent protein kinase II delta)
- CAMK2G (calcium/calmodulin dependent protein kinase II gamma)
- CEBPA (CCAAT enhancer binding protein alpha)
- CREBBP (CREB binding lysine acetyltransferase)
- CTNNB1 (catenin beta 1)
- CUL5 (cullin 5)
- DNMT1 (DNA methyltransferase 1)
- EGFR (epidermal growth factor receptor)
- EZH2 (enhancer of zeste 2 polycomb repressive complex 2 subunit)
- FHIT (fragile histidine triad diadenosine triphosphatase)
- FOXO1 (forkhead box O1)
- H2BC1 (H2B clustered histone 1)
- H2BC27P (H2B clustered histone 27, pseudogene)
- H3-3B (H3.3 histone B)
- H3C1 (H3 clustered histone 1)
- H3C14 (H3 clustered histone 14)
- HDAC5 (histone deacetylase 5)
- HNRNPA3 (heterogeneous nuclear ribonucleoprotein A3)
- HORMAD1 (HORMA domain containing 1)
- HORMAD2 (HORMA domain containing 2)
- IRS1 (insulin receptor substrate 1)
- JUN (Jun proto-oncogene, AP-1 transcription factor subunit)
- MAPK1 (mitogen-activated protein kinase 1)
- MAPK14 (mitogen-activated protein kinase 14)
- MAPK3 (mitogen-activated protein kinase 3)
- MAPK8 (mitogen-activated protein kinase 8)
- MBD4 (methyl-CpG binding domain 4, DNA glycosylase)
- MECOM (MDS1 and EVI1 complex locus)
- MECP2 (methyl-CpG binding protein 2)
- PDGFRB (platelet derived growth factor receptor beta)
- POLR2A (RNA polymerase II subunit A)
- PRKAA1 (protein kinase AMP-activated catalytic subunit alpha 1)
- PRKD1 (protein kinase D1)
- RASSF1 (Ras association domain family member 1)
- RELA (RELA proto-oncogene, NF-kB subunit)
- RLIM (ring finger protein, LIM domain interacting)
- SAMSN1 (SAM domain, SH3 domain and nuclear localization signals 1)
- SFN (stratifin)
- SMAD1 (SMAD family member 1)
- SMAD5 (SMAD family member 5)
- SMAD9 (SMAD family member 9)
- SP1 (Sp1 transcription factor)
- STAT1 (signal transducer and activator of transcription 1)
- STAT3 (signal transducer and activator of transcription 3)
- STAT4 (signal transducer and activator of transcription 4)
- STAT5A (signal transducer and activator of transcription 5A)
- SUDS3 (SIN3A corepressor complex component SDS3)
- TAL1 (TAL bHLH transcription factor 1, erythroid differentiation factor)
- TDG (thymine DNA glycosylase)
- TGFBR2 (transforming growth factor beta receptor 2)
- TP53 (tumor protein p53)
- TRIM28 (tripartite motif containing 28)
- UHRF1 (ubiquitin like with PHD and ring finger domains 1)
- USP7 (ubiquitin specific peptidase 7)
- ZBTB4 (zinc finger and BTB domain containing 4)
